Organism: Homo sapiens
Source: Human Protein Atlas

Genes (102):
- ADAM28 (ADAM metallopeptidase domain 28): (cancer enhanced, 9.9 nTPM)
- ADAM8 (ADAM metallopeptidase domain 8): (cancer enhanced, 53.8 nTPM)
- ADGRF1 (adhesion G protein-coupled receptor F1): (cancer enhanced, 62.2 nTPM)
- ADGRF5 (adhesion G protein-coupled receptor F5): (cancer enhanced, 6.7 nTPM)
- ALDH1A3 (aldehyde dehydrogenase 1 family member A3): (cancer enhanced, 420.2 nTPM)
- ALOX5 (arachidonate 5-lipoxygenase): (cancer enhanced, 12.6 nTPM)
- ANO1 (anoctamin 1): (cancer enhanced, 72.4 nTPM)
- ANXA10 (annexin A10): (cancer enhanced, 55.5 nTPM)
- ARL14 (ARF like GTPase 14): (cancer enhanced, 19.7 nTPM)
- B3GALT2 (beta-1,3-galactosyltransferase 2): (cancer enhanced, 3.5 nTPM)
- B3GALT5 (beta-1,3-galactosyltransferase 5): (cancer enhanced, 14.9 nTPM)
- B3GNT3 (UDP-GlcNAc:betaGal beta-1,3-N-acetylglucosaminyltransferase 3): (cancer enhanced, 64.9 nTPM)
- BCL2L15 (BCL2 like 15): (group enriched, 4.8 nTPM)
- BPIFA1 (BPI fold containing family A member 1): (cancer enriched, 28.5 nTPM)
- BTBD16 (BTB domain containing 16): (cancer enhanced, 5.1 nTPM)
- BTNL8 (butyrophilin like 8): (group enriched, 2.0 nTPM)
- CACNG6 (calcium voltage-gated channel auxiliary subunit gamma 6): (cancer enhanced, 12.2 nTPM)
- CALB2 (calbindin 2): (cancer enhanced, 36.3 nTPM)
- CALHM3 (calcium homeostasis modulator 3): (cancer enhanced, 5.3 nTPM)
- CARD11 (caspase recruitment domain family member 11): (cancer enhanced, 43.3 nTPM)
- CDH17 (cadherin 17): (group enriched, 48.9 nTPM)
- CDH5 (cadherin 5): (cancer enhanced, 9.6 nTPM)
- CDHR2 (cadherin related family member 2): (group enriched, 9.6 nTPM)
- CEACAM6 (CEA cell adhesion molecule 6): (cancer enhanced, 386.8 nTPM)
- CHST4 (carbohydrate sulfotransferase 4): (cancer enhanced, 6.4 nTPM)
- CIDEC (cell death inducing DFFA like effector c): (group enriched, 3.0 nTPM)
- CLDN18 (claudin 18): (cancer enhanced, 12.4 nTPM)
- CREB3L3 (cAMP responsive element binding protein 3 like 3): (cancer enhanced, 8.7 nTPM)
- CST6 (cystatin E/M): (cancer enhanced, 182.1 nTPM)
- CTSE (cathepsin E): (group enriched, 35.3 nTPM)
- CXCL5 (C-X-C motif chemokine ligand 5): (cancer enhanced, 162.1 nTPM)
- DHRS9 (dehydrogenase/reductase 9): (cancer enhanced, 82.9 nTPM)
- DMBT1 (deleted in malignant brain tumors 1): (cancer enhanced, 26.1 nTPM)
- ECSCR (endothelial cell surface expressed chemotaxis and apoptosis regulator): (cancer enhanced, 11.4 nTPM)
- EDAR (ectodysplasin A receptor): (cancer enhanced, 7.2 nTPM)
- ERN2 (endoplasmic reticulum to nucleus signaling 2): (group enriched, 8.7 nTPM)
- ESAM (endothelial cell adhesion molecule): (cancer enhanced, 16.2 nTPM)
- FER1L6 (fer-1 like family member 6): (cancer enhanced, 2.0 nTPM)
- FOXL1 (forkhead box L1): (cancer enhanced, 24.4 nTPM)
- GCNT3 (glucosaminyl (N-acetyl) transferase 3, mucin type): (cancer enhanced, 51.3 nTPM)
- GIMAP4 (GTPase, IMAP family member 4): (group enriched, 9.7 nTPM)
- GIPC2 (GIPC PDZ domain containing family member 2): (group enriched, 2.5 nTPM)
- GJB4 (gap junction protein beta 4): (cancer enhanced, 11.1 nTPM)
- GKN2 (gastrokine 2): (group enriched, 4.6 nTPM)
- GSDMC (gasdermin C): (cancer enhanced, 2.2 nTPM)
- HS3ST1 (heparan sulfate-glucosamine 3-sulfotransferase 1): (cancer enhanced, 29.8 nTPM)
- HSD17B2 (hydroxysteroid 17-beta dehydrogenase 2): (cancer enhanced, 35.3 nTPM)
- IL33R (interleukin 33 receptor): (cancer enhanced, 13.6 nTPM)
- ITLN2 (intelectin 2): (cancer enhanced, 2.3 nTPM)
- KLK10 (kallikrein related peptidase 10): (cancer enhanced, 79.5 nTPM)
- KPNA7 (karyopherin subunit alpha 7): (cancer enhanced, 2.2 nTPM)
- KRT86 (keratin 86): (group enriched, 27.5 nTPM)
- LCN2 (lipocalin 2): (cancer enhanced, 1459.4 nTPM)
- LGALS9B (galectin 9B): (cancer enhanced, 2.4 nTPM)
- LIPH (lipase H): (cancer enhanced, 33.3 nTPM)
- LYPD2 (LY6/PLAUR domain containing 2): (cancer enhanced, 6.4 nTPM)
- MSLN (mesothelin): (cancer enhanced, 97.1 nTPM)
- MUC1 (mucin 1, cell surface associated): (cancer enhanced, 218.2 nTPM)
- MUC17 (mucin 17, cell surface associated): (group enriched, 4.1 nTPM)
- MUC4 (mucin 4, cell surface associated): (cancer enhanced, 3.1 nTPM)
- MUC5AC (mucin 5AC, oligomeric mucus/gel-forming): (cancer enhanced, 16.8 nTPM)
- MUCL3 (mucin like 3): (group enriched, 6.6 nTPM)
- NMUR2 (neuromedin U receptor 2): (cancer enhanced, 8.1 nTPM)
- NOX5 (NADPH oxidase 5): (cancer enhanced, 1.0 nTPM)
- NPSR1 (neuropeptide S receptor 1): (group enriched, 2.7 nTPM)
- NTSR1 (neurotensin receptor 1): (cancer enhanced, 19.5 nTPM)
- OASL (2'-5'-oligoadenylate synthetase like): (cancer enhanced, 43.2 nTPM)
- PADI1 (peptidyl arginine deiminase 1): (group enriched, 13.2 nTPM)
- PHACTR3 (phosphatase and actin regulator 3): (cancer enhanced, 27.7 nTPM)
- PLA2G10 (phospholipase A2 group X): (cancer enhanced, 4.4 nTPM)
- PLAAT4 (phospholipase A and acyltransferase 4): (cancer enhanced, 137.3 nTPM)
- PRSS2 (serine protease 2): (cancer enhanced, 63.8 nTPM)
- PSCA (prostate stem cell antigen): (cancer enhanced, 205.3 nTPM)
- RARRES1 (retinoic acid receptor responder 1): (group enriched, 67.3 nTPM)
- REG4 (regenerating family member 4): (group enriched, 62.6 nTPM)
- RNASE1 (ribonuclease A family member 1, pancreatic): (cancer enhanced, 57.9 nTPM)
- RPE65 (retinoid isomerohydrolase RPE65): (cancer enhanced, 3.2 nTPM)
- SCEL (sciellin): (cancer enhanced, 51.0 nTPM)
- SCGB1A1 (secretoglobin family 1A member 1): (group enriched, 75.7 nTPM)
- SERPINB3 (serpin family B member 3): (cancer enhanced, 15.2 nTPM)
- SLC15A1 (solute carrier family 15 member 1): (cancer enhanced, 11.1 nTPM)
- SLC26A9 (solute carrier family 26 member 9): (cancer enhanced, 3.6 nTPM)
- SLC34A2 (solute carrier family 34 member 2): (cancer enhanced, 54.6 nTPM)
- SLC37A2 (solute carrier family 37 member 2): (cancer enhanced, 45.5 nTPM)
- SLC6A14 (solute carrier family 6 member 14): (cancer enhanced, 10.1 nTPM)
- SLC6A20 (solute carrier family 6 member 20): (group enriched, 6.8 nTPM)
- SOX7 (SRY-box transcription factor 7): (cancer enhanced, 13.5 nTPM)
- SPRR2F (small proline rich protein 2F): (cancer enhanced, 2.7 nTPM)
- SYT8 (synaptotagmin 8): (cancer enhanced, 8.2 nTPM)
- TAAR1 (trace amine associated receptor 1): (cancer enriched, 2.1 nTPM)
- TBC1D3 (TBC1 domain family member 3): (cancer enhanced, 2.4 nTPM)
- TFF2 (trefoil factor 2): (group enriched, 79.8 nTPM)
- TGM2 (transglutaminase 2): (cancer enhanced, 424.7 nTPM)
- TM4SF4 (transmembrane 4 L six family member 4): (group enriched, 37.8 nTPM)
- TMEM61 (transmembrane protein 61): (cancer enhanced, 3.6 nTPM)
- TNFRSF6B (TNF receptor superfamily member 6b): (cancer enhanced, 170.2 nTPM)
- TPH1 (tryptophan hydroxylase 1): (cancer enriched, 15.3 nTPM)
- UCN3 (urocortin 3): (group enriched, 1.0 nTPM)
- UGT1A10 (UDP glucuronosyltransferase family 1 member A10): (cancer enhanced, 71.6 nTPM)
- VIPR1 (vasoactive intestinal peptide receptor 1): (cancer enhanced, 22.7 nTPM)
- VSIG1 (V-set and immunoglobulin domain containing 1): (cancer enhanced, 8.0 nTPM)
- WFDC2 (WAP four-disulfide core domain 2): (cancer enhanced, 279.8 nTPM)

Gene class: Elevated expression in pancreatic cancer (cell line group)
